Organism: Drosophila melanogaster
Source: FlyBase phenotype annotations (phenotypic class, or the anatomical structure affected)
Aspect: phenotypic class
Further genes annotated only to more specific terms: 1357

Genes whose perturbation gives this phenotype (160):
- 14-3-3epsilon: 14-3-3ε<j2B10> (recessive) PMID:9159394
- Abd-B: Abd-B<iab7-SGA> (recessive)
- Adar: Adar<E374A> PMID:32221286
- ap (apterous): ap<md544> (recessive) PMID:9729499
- Apc2: Apc2<N175K> (recessive) PMID:11862214
- aPKC (atypical protein kinase C): aPKC<psu265> (recessive) PMID:15166158; aPKC<psu69> (recessive) PMID:15166158; aPKC<psu141> (recessive) PMID:15166158
- ash2: ash2<S112411> (recessive) PMID:15371308; ash2<S112411> PMID:12068954
- asp: asp<t25> PMID:26620907
- Atg8b: Atg8b<16> PMID:33249988
- Atg9: Atg9<d51> PMID:29144896; Atg9<Gal4KO> PMID:29144896
- atl: atl<2> (recessive) PMID:19341724; atl<1> (recessive) PMID:17030474
- Atpalpha: Atpα<D580F> PMID:38767491
- aurA: aurA<1> PMID:9648737; aurA<3> PMID:9648737
- Baldspot: Baldspot<04106> (male) PMID:17666430
- bcd: bcd<unspecified> PMID:20699297
- Bet3: Bet3<EGFP> PMID:29273580
- betaTub60D: βTub60D<7> (recessive) PMID:8660882
- bi: bi<Qd-Fab> (recessive) PMID:9367427
- Cdc27: Cdc27<L7123> (recessive) PMID:12082146
- Cdk4: Cdk4<3> (female, recessive) PMID:10970847
- CG1239: Amus<1-1> PMID:38100593
- chb: chb<EP3515> (recessive) PMID:10899121
- che (cherub): che<3>
- cher: cher<I1849T.STOP> PMID:36066120; cher<G1789S.STOP> PMID:36066120
- ck: ck<13> (recessive) PMID:15579689; ck<16> (recessive) PMID:15579689; ck<7> (recessive) PMID:15579689
- clu: clu<d08713> PMID:19638420; clu<f04554> PMID:19638420
- cpx: cpx<SH1> PMID:19914185
- crm: crm<1>
- CTCF: CTCF<C2> PMID:34311130; CTCF<C1> PMID:34311130
- CycD: CycD<2> (recessive) PMID:15514060; CycD<1> (recessive) PMID:15514060
- CycE: CycE<2> (recessive) PMID:9418862
- DCTN1-p150 (Dynactin 1, p150 subunit): DCTN1-p150<G38S> PMID:22542187
- dnc: Pde4<dnc-M11> (recessive) PMID:10704484
- Dp: Dp<a1> (recessive) PMID:9271122
- dsx: dsx<20> PMID:1901816; dsx<Δ> PMID:25017068
- E(To)9: E(To)9<9> (recessive) PMID:11454766
- egg: egg<G19561> PMID:18493619
- elav: elav<Δint> (recessive) PMID:9755203; elav<Δ5'int> (recessive) PMID:9755203; elav<DmORF> (recessive) PMID:9755203
- elav::Dvir\elav: elav::Dvir\elav<DvORF> (recessive) PMID:9755203
- en: en<10B-5> PMID:9108369
- esc: esc<1>
- fbl: fbl<1> PMID:19602483
- flp: flp<1>
- FoxP: FoxP<del> PMID:30753188
- fru: fru<sat> (recessive) PMID:10655225
- Fs(2)Ket: Fs(2)Ket<P446L> (dominant) PMID:11950886
- fsl: fsl<2> PMID:12654903; fsl<1> PMID:12654903
- fz2 (frizzled 2): fz2<C1> PMID:10556068; fz2<C1> PMID:11970894
- gcl: gcl<unspecified> PMID:10727854
- gish: gish<MB896> (recessive) PMID:20826312
- Grip91: Grip91<S> PMID:11124805
- gwl (greatwall): gwl<6a> PMID:17997611; gwl<Sr6> PMID:17997611; gwl<Sr3> PMID:17997611
- His4r: His4r<LL05512> PMID:25669886
- Hsp60C: Hsp60C<1> PMID:16385159
- ifm(2)RU486: ifm(2)RU486<RU486> (recessive)
- ifm(2)RU5: ifm(2)RU5<1> (recessive) PMID:10471711
- ifm(2)RU664: ifm(2)RU664<RU664> (recessive)
- ifm(2)RU7: ifm(2)RU7<1> (recessive) PMID:10471711
- Incenp: Incenp<18.197> (female) PMID:33836043
- Ino80: Ino80<psg25> PMID:24468295
- Ist1: Ist1<51> (heat sensitive) PMID:31412999
- Kap-alpha3: l(3)S033513<S033513> PMID:14704178
- ke: ke<1>
- kibra: kibra<ΔCC2.Ubi-p63E.GFP,Tag:FLAG> PMID:33555257
- L (Lobe): L<G3>
- l(1)3Ag: l(1)3Ag<3> PMID:17246109
- l(2)M10: l(2)M10<unspecified>
- l(3)63Bc: l(3)63Bc<5> (recessive) PMID:1916243
- l(3)neo38: l(3)neo38<CRISPR> PMID:33171098
- Lam: Lam<unspecified> (female, germline clone, recessive) PMID:15996653; Lam<P>; Lam<P> PMID:15996653; 1 more
- lt: lt<4> (recessive)
- M6: M6<EY07032> PMID:25224183
- Mad: Mad<apg> (recessive, heat sensitive)
- mago: mago<ETo2> PMID:11454766
- mamo: mamo<SVA53> PMID:17600690
- mei-P26: mei-P26<mfs1>
- Mer: Mer<4>; Mer<3> PMID:11171392
- mgr: mgr<DD1> PMID:9648737
- Mhc: Mhc<ifm(2)RU2-2> (recessive); Mhc<L1736P> (recessive) PMID:10471711; Mhc<Ifm(2)RU1-2> (recessive) PMID:17546092; 1 more
- mir-ban: mir-ban<20> PMID:19343200
- Moe: Moe<NES> (dominant, maternal effect) PMID:33606336
- Mpe: Mpe<1> (semidominant)
- mrn: mrn<EP3605> PMID:17339330
- ms(2)2: ms(2)2<1> (male)
- mTor: mTor<E161K> (recessive) PMID:16219781; mTor<R97C> (recessive) PMID:16219781; mTor<W1251R> (recessive) PMID:16219781; 1 more
- mus206: mus206<A1> PMID:6810065
- mxc (multi sex combs): mxc<G43> (recessive) PMID:7854313
- myo: myo<CR02262-DH.PT-GFSTF.1> (recessive)
- N: N<52e>
- nAChRbeta1: nAChRβ1<Δex3> PMID:34849910
- nau: nau<188> (recessive) PMID:11237466
- Nbr: Nbr<f02257> PMID:22055292
- nclb (no child left behind): nclb<1> PMID:21752937
- Nemp: Nemp<RR1> PMID:32923640
- Nop60B: Nop60B<DL2011> PMID:12645924
- ntc: ntc<ms771> PMID:21529711
- okr: okr<WS> PMID:12593793
- orb: orb<cj> (recessive) PMID:12770153; orb<F343> (recessive) PMID:12770153
- osk: osk<ETo7> PMID:11454766
- Parg (Poly(ADP-ribose) glycohydrolase): Parg<27.1> PMID:14676324
- park: park<25> PMID:21383066; park<Δ21> PMID:16672981
- PDZ-GEF: PDZ-GEF<3> (recessive) PMID:16399083
- Pen: 2.1.72<2.1.72> PMID:16118190
- peo: peo<h> PMID:26110638
- pim: pim<g.dba.Tag:MYC> PMID:10970883
- Pink1: Pink1<5> PMID:19118185
- Pngl (PNGase-like): Pngl<ex18> PMID:28826503; Pngl<ex14> PMID:28826503; Pngl<PL> PMID:29735526
- polo: polo<DD2> PMID:9648737; polo<11> PMID:17997611; polo<1> PMID:9648737
- puc: puc<E69-H> (recessive) PMID:15363413; puc<E69-K> (recessive) PMID:15363413; puc<E69-I> (recessive) PMID:15363413; 2 more
- Qtzl (Quetzalcoatl): Qtzl<GS8052> (recessive) PMID:20534482
- Rab10: Rab10<CRISPR> PMID:33666175
- Rab11: Rab11<mo> (recessive) PMID:16172984
- rec: rec<3> (heat sensitive)
- reduced-eyes (reduced eyes): reduced-eyes<1>
- rin: rin<unspecified> PMID:10725247
- Rm62 (Rm62): Rm62<CB02119> PMID:16598038
- rn (rotund): rn<21> PMID:2496007; rn<16> PMID:2496007; rn<4> PMID:2496007; 5 more
- Rpp30: Rpp30<k01901> (recessive) PMID:26471728
- s(3)4B: s(3)4B<4B> (recessive) PMID:12324940
- SAK: SAK<c06612>
- sc: sc<10-1> PMID:16084506
- SCAR: SCAR<Δ37> (germline clone) PMID:11854309
- scny: scny<f01742> PMID:19217892; scny<d06513> PMID:19217892
- shf: shf<3>
- sima: sima<KG07607> PMID:19966858
- sina: sina<SH> (recessive) PMID:17561381
- sle: sle<057> (recessive) PMID:15848394; sle<256> (recessive) PMID:15848394
- sn: sn<36a> PMID:8163553; sn<S289N> (recessive) PMID:8722779; sn<28> (recessive) PMID:8722779; 1 more
- spas: spas<5.75> PMID:15562320
- sps: sps<1>
- ss: ss<a53e>
- st: st<S1> PMID:11238412
- sv: sv<de>
- Sxl: Sxl<f2> (female)
- tj: tj<z4735> PMID:14578908; tj<z1949> PMID:14578908; tj<z3434> PMID:14578908
- tkv: tkv<ca.bam.GFP> (male limited) PMID:21145463; tkv<ca.bam> (male limited) PMID:21145463
- Tlk: Tlk<Δ40> (female, germline clone) PMID:14561777; Tlk<Δ14> (female, germline clone) PMID:14561777
- Tm1: Tm1<er4> (germline clone, maternal effect) PMID:7566149; Tm1<el4> (germline clone, maternal effect) PMID:7566149; Tm1<el3> (germline clone, maternal effect) PMID:7566149
- Top2: Top2<suo2> PMID:12654903; Top2<suo1> PMID:12654903
- tra: tra<F.Hsp83> PMID:10924471
- tra2: tra2<933> (recessive)
- trio: trio<S036810> PMID:10798397
- Trl: Trl<13C> PMID:27468311
- tRNA:Ser-TGA-1-1: tRNA:Ser-TGA-1-1<UGG.G26A> PMID:35143655
- tsr: tsr<ntf> PMID:11175754
- tud: tud<unspecified>
- tw: tw<3>
- U2af38: U2af38<06751> (recessive) PMID:8816800
- Uba1: Uba1<B1> PMID:23382794
- udd: udd<0683-G4> PMID:35037046; udd<1> PMID:35037046; udd<1> (recessive) PMID:24436420
- Usp7: Usp7<kim1> PMID:15749019
- v: v<406> PMID:8676923; v<430> PMID:8676923
- vas: vas<ETo14> PMID:11454766
- ven: ven<1>
- vih: vih<2> PMID:15458643
- W55: W55<W55> PMID:16118190
- Wnt4: Wnt4<X1> (recessive) PMID:11970894; Wnt4<EMS23> (recessive) PMID:11970894; Wnt4<C1> (recessive) PMID:11970894
- woc: woc<st1> PMID:10993670
- Wow (Weakener of white): Wow<γb> (recessive) PMID:7982560; Wow<γe> (recessive) PMID:7982560; Wow<ems1> (recessive) PMID:7982560; 1 more
- yuri: yuri<F64> (male limited) PMID:18477609

Phenotype: sterile
A phenotype that is the inability to produce fertilized eggs as a result of mating.
Identifier: FBcv:0000364
Parent terms: is a phenotype
Child terms with annotated genes: female sterile (948); male sterile (641)
